Organism: Mus musculus
Source: miEAA, NPInter precursor

microRNAs (5):
- mmu-mir-152
- mmu-mir-148b
- mmu-mir-27a
- mmu-mir-27b
- mmu-mir-148a

microRNA set: Gm16542
